# filopodium assembly

Organism: Homo sapiens
Source: Harmonizome dataset GO Biological Process Annotations
Set type: biological process
Association: gene-biological process associations from curated gene annotations
Measurement: association by literature curation

The assembly of a filopodium, a thin, stiff protrusion extended by the leading edge of a motile cell such as a crawling fibroblast or amoeba, or an axonal growth cone. (Gene Ontology, GO_0046847)

Genes (16):
CDC42, DNM3, EZR, FGD1, FGD2, FGD3, FGD4, FGD5, FGD6, ITGA6, ITGB4, PPP1R9B, RAB17, SPATA13, SRGAP2, TTYH1

Link: http://amigo.geneontology.org/amigo/term/GO:0046847
